Organism: Caenorhabditis elegans
Source: WormEnrichr library Phenotype AutoRIF Predicted zscore
Set type: genes predicted for the term from their co-expression with genes already linked to it

Genes (200):
atgp-1, unc-51, hbl-1, K10C3.4, kpc-1, let-2, C09F9.2, nhr-25, afd-1, cbp-1, plx-2, clec-78, chd-7, Y75B8A.6, cnt-2, B0198.3, lrk-1, rig-3, Y43F8C.3, col-99, dgn-1, frm-5.1, syd-2, ztf-6, sma-9,
rga-9, mig-15, zoo-1, unc-70, pat-4, ced-11, dep-1, set-16, vab-10, F53B3.5, vab-15, lrp-2, nlr-1, set-19, ldb-1, hlb-1, din-1, hsp-3, noah-1, sax-3, ceh-20, rho-1, fbn-1, ephx-1, alg-1,
igcm-3, magi-1, C46C2.2, gei-4, fln-2, bam-2, unc-73, cdh-3, unc-83, mig-38, tag-278, pry-1, C06B8.7, rig-1, let-526, B0353.1, C53C11.5, klc-2, noah-2, dlg-1, unc-33, ebax-1, wdfy-3, sup-37, F25F8.1,
zag-1, toca-1, C14B9.2, cam-1, inso-1, dys-1, pop-1, ajm-1, lin-17, lin-14, gldi-9, attf-4, gck-4, crb-1, sym-1, emb-9, nsy-1, mrp-1, eps-8, unc-112, ptp-1, apa-2, wdr-62, lron-11, scd-1,
let-805, syg-2, mab-20, madd-2, sup-26, F43B10.1, plx-1, tln-1, ttx-1, syg-1, ptrn-1, jmjd-3.1, ddr-2, Y64G10A.7, myrf-2, par-1, dex-1, mig-6, deb-1, grh-1, shn-1, dpy-22, F10G8.8, clc-8, spc-1,
grdn-1, zfp-1, Y39G10AR.11, sca-1, rbc-1, unc-5, cfi-1, gogo-1, igcm-1, daf-8, osg-1, uggt-1, src-1, blmp-1, eef-1A.2, sec-16A.2, T04B8.5, lin-59, ttyh-1, cst-2, egl-44, C05D9.3, R03H10.2, ptp-3, cdh-9,
tub-2, jac-1, dip-2, pxn-2, lgl-1, hst-3.2, chd-3, unc-84, vab-19, toe-4, sma-1, lrch-1, rgl-1, W03G11.4, acy-3, gid-7, zfh-2, epi-1, nhr-119, pqn-41, arrd-25, lact-5, sdn-1, cdh-1, hrpr-1,
K09F5.6, ncam-1, dnbp-1, R09E10.5, gei-8, lam-1, rsf-1, pdi-2, nid-1, W01C8.5, aat-3, bed-2, fasn-1, rpm-1, fdgt-1, unc-44, ten-1, F46H5.4, slo-1, mig-10, ddr-1, lam-2, unc-53, pan-1, dpy-23

Set: cell growth variant
